Transcription factor: ZNF239 (zinc finger protein 239)
Species: Homo sapiens
Database: ChEA3 tissue library, colon
Content: genes co-expressed with the factor in samples of this tissue

Co-expressed genes (300):
CRYZ, SNCG, MRPS15, BCCIP, EIF3J, ALG8, ENOPH1, PSME3, MRPL17, ALDH3A1, SLC25A22, CHRAC1, BRIX1, RCC1, KRT18, GLMN, MAGOHB, SYT8, RAD54L, DCUN1D5, CCDC86, NOLC1, PTS, KNSTRN, RPP40,
CDC45, NUFIP1, EBNA1BP2, CTPS1, POLR3F, UBE2V2, VRK2, B3GALNT1, HDDC2, USP14, HSPA9, ZNF572, CUTC, PAICS, NUDC, ALKBH2, GTF3A, GRB14, TEX30, WBP4, PLAAT5, TRAPPC2L, DSCC1, NOL8, SKA3,
EEF1E1, RAD51, GAR1, PSMC3IP, NOL11, HMBS, BNIP3P11, MRPL45, EXOSC8, CALB2, CENPH, PDCD5, MPHOSPH10, G3BP1, UBE2K, RRP15, ZFP69, TRMT6, THUMPD2, TNNI2, POLR1D, SSBP1, MRPL13, PROSER2, ISG20L2,
PYCR3, TIMCC, NUDCD1, UBE2T, CENPQ, TRMT10C, ANXA3, POLR1C, ARL14EP, PFDN4, AC016772.4, RPF2, RP11-129B9.2, NAA50, ANP32B, COPS2, PSMA4, NUP62, PUM3, JPT2, MAGOH, ATAD2, RP11-530A18.1, XRCC4, E2F8,
THAP10, EIF3B, DPH5, ACTL6A, ALG1L1P, NDUFV2, CHCHD6, NUCLEOLIN, PSMD12, TRAIP, UTP4, CCDC59, MRPL39, RPS16, EIF3H, CDK8, NELFCD, ZNF222, PES1, MLF1, MRTO4, HNRNPC, SNRPE, MRPS10, PSMB2,
CLN6, TIPIN, C8orf33, POLR2D, OGFOD1, TIMM23, TARDBP, ABITRAM, POLA2, METTL13, NIP7, PTRH2, FANCI, BTBD16, SF3A3, PRIM1, POLR1G, NSUN2, HOXC4, UTP23, PPIL1, NANP, NSDHL, ODAM, SULT2B1,
RBM34, PSMG1, UQCC6, TFB2M, CHCHD4, AIRIM, MZT1, SAMD10, UBE2M, TIGD2, IMP4, RRP1, CPSF3, COPS6, NAE1, MRPL40, MIX23, NSMCE2, WDR4, RRM2, SENP1, NMUR2, PHB1, EIF2B3, AMMECR1,
EEF1A2, GALNT14, TEDC2, C11orf98, NQO1, ANAPC7, PRMT3, TRMT10A, LYPLAL1, DARS1, PLAAT3, TRNP1, GAMT, NOP10, BCL2L12, CKS1B, NIF3L1, RAD51AP1, CCDC167, ZCWPW1, DCAF13, SNRNP27, LGALS7, PDRG1, GCSH,
KPNA3, FARSB, PAFAH1B3, POMP, MRPL53, TIMM8A, CIMIP2C, MRPL57, SUV39H2, HPDL, G6PD, POLR3E, MYBL2, RP11-350E12.5, ASPHD1, ANXA9, PA2G4, IFT25, PIGW, SNRPB2, SAMD12, TOMM5, TROAP, PRPS1, RPL28,
CDC16, LAS1L, PCNP, PLK1, GLRX2, PINX1, TPRKB, WDR53, EIF2S2, DHX15, EIF5B, TBCA, WBP11, UBE2V1, ATRIP, ASCL5, AKT1S1, SNRPD2, SPDL1, MRPL3, ZNF202, NUBP1, ARHGEF39, XPO4, TOMM34,
LRIF1, MTHFD1, PRMT1, HJURP, MRPS12, UPK3B, MTFR2, TMEM126B, NAA20, METTL5, MRPL1, PRTFDC1, NDC1, UBE2C, RPP38, DCPS, ZNF593, GTPBP4, HOXC5, OLA1, PTGES3, CENPN, MRPS27, YARS2, KPTN,
CETN2, YARS1, POP5, PSMB3, PEX10, NHP2, LTV1, ZC3H13, GNB3, PITPNB, GRPEL1, MRPL15, CTD-2510F5.6, MTFR1, UPF2, SMYD5, DUSP12, TRUB1, CDCA3, LPCAT2, SAAL1, TCERG1, AP3M1, RRP9, RWDD2B
